Lipiduria
Homo sapiens, Human Phenotype Ontology gene annotations

An increased lipid content in the urine.

Identifier: HP:0032567
Synonyms: Urinary lipid excretion
Parent terms: is a Abnormal urine metabolite level

Genes with this phenotype in their diseases (1):
- GLA (galactosidase alpha): Fabry disease (OMIM:301500)
